# positive regulation of reactive oxygen species metabolic process

Organism: Homo sapiens
Source: Harmonizome dataset GO Biological Process Annotations
Set type: biological process
Association: gene-biological process associations from curated gene annotations
Measurement: association by literature curation

Any process that activates or increases the frequency, rate or extent of reactive oxygen species metabolic process. (Gene Ontology, GO_2000379)

Genes (72):
ROMO1, CDKN1A, SOD2, PID1, CLU, AKR1C3, INS, SNCA, AKT1, HSP90AB1, ACE2, SOD1, HBB, NOX4, AGT, MAPK14, EDN1, EGFR, JAK2, KLF4, TGFBR2, IL6, PRKCD, PDGFRB, CRP,
DDAH2, HSP90AA1, TLR5, THBS1, ITGB2, TP53, RAB27A, DUOXA1, AIF1, PTK2B, IFNG, AGTR1, CD36, TSPO, ACOD1, XDH, P2RX4, TICAM1, RIPK1, PTX3, TGFB1, INSR, F2, NFE2L2, PKD2,
PARK7, AGTR2, AGXT2, F2RL1, RIPK3, ASS1, TLR2, MAPK9, GADD45A, RNF41, PTGS2, IL1B, TLR4, DDAH1, GRB2, ZNF205, GSTP1, PDGFB, NOS1AP, TNF, ZC3H12A, ICAM1

Link: http://amigo.geneontology.org/amigo/term/GO:2000379
